Kinase: STK11 (serine/threonine kinase 11)
Species: Homo sapiens
Database: KEA3, STRING library
Content: functional partners from STRING

Associated proteins (2105):
A1BG-AS1, AANAT, ABCB1, ABCB11, ABCB5, ABCC6, ABCG2, ABHD17A, ABL1, ABL2, ABO, ABRAXAS1, ABTB1, ACACA, ACACB, ACADM, ACE, ACKR2, ACKR4, ACLY, ACOX1, ACSBG2, ACSL1, ACSL3, ACSL4,
ACSL5, ACSL6, ACSS1, ACTB, ACTG1, ACVR1, ACVR1B, ACVR1C, ACVR2A, ACVR2B, ACVRL1, ADD1, ADD2, ADD3, ADGRB3, ADGRL3, ADIPOQ, ADIPOR1, ADIPOR2, ADK, AFAP1, AFP, AGO2, AGRP, AHI1,
AIF1, AIF1L, AK2, AK3, AK4, AK7, AK8, AK9, AKAP17A, AKT1, AKT1S1, AKT2, AKT3, AKTIP, ALB, ALDH2, ALK, AMBRA1, AMER1, AMHR2, AMN1, AMOT, AMOTL1, ANAPC2, ANGPT1,
ANGPT2, ANK1, ANK2, ANK3, ANKAR, ANKDD1A, ANKDD1B, ANKEF1, ANKFY1, ANKHD1, ANKK1, ANKLE1, ANKMY2, ANKRA2, ANKRD1, ANKRD10, ANKRD16, ANKRD17, ANKRD18A, ANKRD18B, ANKRD2, ANKRD20A1, ANKRD20A2P, ANKRD20A3P, ANKRD20A4P,
ANKRD22, ANKRD23, ANKRD24, ANKRD26, ANKRD27, ANKRD28, ANKRD29, ANKRD30A, ANKRD30B, ANKRD30BL, ANKRD35, ANKRD36, ANKRD36B, ANKRD36C, ANKRD37, ANKRD39, ANKRD42, ANKRD44, ANKRD46, ANKRD49, ANKRD50, ANKRD52, ANKRD53, ANKRD54, ANKRD55,
ANKRD6, ANKRD60, ANKRD61, ANKRD62, ANKRD63, ANKRD65, ANKRD66, ANKRD7, ANKRD9, ANKS1A, ANKS1B, ANKS3, ANKS4B, ANKS6, ANLN, ANXA5, AP2M1, APAF1, APC, APLNR, APOE, APP, APPL1, AR, ARAF,
ARF1, ARF3, ARF4, ARF5, ARF6, ARHGAP10, ARHGAP26, ARHGAP42, ARHGEF18, ARHGEF5, ARID1A, ARID1B, ARID2, ARL1, ARL10, ARL11, ARL13B, ARL14, ARL15, ARL16, ARL17A, ARL17B, ARL3, ARL4A, ARL4C,
ARL4D, ARL5A, ARL5B, ARL5C, ARL6, ARL8A, ARL8B, ARL9, ARMC1, ARNT, ARRB1, ARRDC1, ARRDC2, ARRDC3, ARRDC4, ARRDC5, ASAH1, ASB1, ASB10, ASB11, ASB12, ASB13, ASB14, ASB15, ASB16,
ASB18, ASB2, ASB3, ASB4, ASB5, ASB6, ASB7, ASB8, ASB9, ASZ1, ATF4, ATF6, ATF7IP, ATG10, ATG101, ATG12, ATG13, ATG14, ATG16L1, ATG3, ATG4A, ATG4B, ATG4C, ATG4D, ATG5,
ATG7, ATG9A, ATIC, ATM, ATP10A, ATP10B, ATP10D, ATP11A, ATP11B, ATP11C, ATP12A, ATP13A1, ATP13A2, ATP2A1, ATP2A2, ATP2A3, ATP2C1, ATP2C2, ATP4A, ATP5F1D, ATP6V1A, ATP8A1, ATP8A2, ATP8B1, ATP8B2,
ATP8B3, ATP8B4, ATR, ATRIP, ATRX, AURKA, AURKB, AURKC, AXIN1, AXIN2, AXL, B2M, BACE1, BAG4, BAK1, BARD1, BAZ2A, BCL2A1, BCL2L1, BCL2L11, BCL3, BDNF, BECN1, BICD1, BICD2,
BIRC2, BIRC3, BIRC5, BIRC6, BLK, BMAL1, BMI1, BMP2, BMPR1A, BMPR1B, BMPR2, BMX, BNIP3, BNIP3L, BOLA2, BOLA2B, BOLL, BORCS6, BRAF, BRCA1, BRCA2, BRD2, BRD4, BRIP1, BRSK1,
BRSK2, BTK, BUB1, BUB1B, C11orf65, C1QBP, C5orf24, CAB39, CAB39L, CABP1, CABP2, CABP4, CABP5, CABP7, CAD, CADM1, CALB1, CALB2, CALM1, CALM2, CALM3, CALML3, CALML4, CALML5, CALML6,
CALN1, CALR, CALU, CAMK1, CAMK1D, CAMK1G, CAMK2D, CAMK4, CAMKK1, CAMKK2, CAPN10, CAPN15, CASKIN1, CASKIN2, CASP3, CASP7, CASP8, CASP9, CAT, CAV1, CBARP, CCAR2, CCDC136, CCDC144A, CCL2,
CCL21, CCL27, CCL3, CCL4, CCN2, CCNA1, CCNA2, CCNB1, CCNB2, CCNB3, CCNC, CCND1, CCND2, CCND3, CCNE1, CCNE2, CCNF, CCNG1, CCNG2, CCNI, CCNI2, CCNJL, CCNO, CCNP, CCR10,
CCR2, CCR7, CD19, CD24, CD274, CD34, CD38, CD44, CD8A, CDA, CDC14A, CDC14B, CDC25A, CDC25B, CDC25C, CDC34, CDC37, CDC42, CDC42BPA, CDC42BPB, CDC42BPG, CDH1, CDH13, CDH17, CDH2,
CDK1, CDK12, CDK13, CDK14, CDK15, CDK16, CDK17, CDK18, CDK2, CDK3, CDK4, CDK5, CDK6, CDK8, CDK9, CDKN1A, CDKN1B, CDKN1C, CDKN2A, CDKN2B, CDKN2C, CDKN2D, CDKN3, CDX1, CDX2,
CDX4, CEACAM5, CEBPA, CEBPB, CEBPG, CENPC, CEP97, CETN1, CETN2, CETN3, CFAP157, CFAP52, CFL1, CFLAR, CFTR, CHEK1, CHEK2, CHFR, CHP1, CHP2, CHRAC1, CHRNA3, CHRNA5, CHRNB4, CHUK,
CIB1, CIB2, CIB3, CIB4, CIC, CIDEA, CIMAP1D, CIMAP3, CIRBP, CIT, CLDN5, CLIC1, CLIP1, CLPTM1L, CLXN, CNBD2, CNOT4, CNTRL, COL1A1, COL1A2, COMT, COPS3, COPS4, COX11, COX4I1,
COX4I2, CPLANE2, CPS1, CPT1A, CPT1B, CPT1C, CRB3, CREB1, CREBBP, CRK, CRTC1, CRTC2, CRTC3, CS, CSF1R, CSK, CSMD3, CSN3, CSNK1E, CSNK1G2, CSNK2A1, CTBP1, CTLA4, CTNNB1, CTNND1,
CTSL, CTTNBP2, CUL1, CUL3, CUL5, CUX1, CXCL12, CXCL8, CXCR4, CYBB, CYCS, CYP17A1, CYP19A1, CYP1A1, CYP1B1, CYP2A6, CYP2E1, CYP7A1, CYP8B1, DAB2, DACH1, DALRD3, DAP, DAP3, DAPK1,
DAPK2, DAPK3, DAPP1, DAXX, DAZL, DCAF11, DCX, DDAH2, DDIT3, DDIT4, DDR2, DDX53, DECR1, DEPDC5, DEPTOR, DHDDS, DICER1, DIRAS1, DIRAS2, DIRAS3, DIXDC1, DKK1, DKK3, DLG1, DLG4,
DLL4, DMPK, DMRT1, DNAAF1, DNAAF11, DNAH1, DNAH9, DNAJA1, DNAJA2, DNAJA4, DNAJB1, DNAJC10, DNAJC27, DNAJC6, DNAL1, DND1, DNHD1, DNM1L, DNMT1, DNMT3A, DNMT3B, DOCK6, DOCK7, DOK2, DOK3,
DOLPP1, DPP4, DPYSL2, DRAM1, DRC3, DRC8, DRD1, DRD2, DRD3, DRD4, DRD5, DROSHA, DSG2, DSTYK, DTYMK, DUSP1, DUSP10, DUSP12, DUSP13B, DUSP14, DUSP15, DUSP16, DUSP18, DUSP19, DUSP2,
DUSP21, DUSP22, DUSP23, DUSP26, DUSP28, DUSP29, DUSP3, DUSP4, DUSP5, DUSP6, DUSP7, DUSP8, DUSP9, DVL1, DVL2, DVL3, E2F3, ECI2, EDF1, EDNRA, EDNRB, EEF2, EEF2K, EFCAB11, EFCAB13,
EFCAB3, EFCAB6, EFCAB7, EFCAB9, EFL1, EFTUD2, EGF, EGFR, EGR1, EIF2AK1, EIF2AK3, EIF2AK4, EIF2B1, EIF2S2, EIF4A1, EIF4A2, EIF4B, EIF4E, EIF4EBP1, EIF4EBP2, EIF4G1, EIF4H, EIF5B, ELAVL1, ELF3,
EMC1, EML1, EML4, EP300, EPCAM, EPHA1, EPHA10, EPHA2, EPHA3, EPHA4, EPHA5, EPHA6, EPHA7, EPHA8, EPHB1, EPHB2, EPHB3, EPHB4, EPHB6, EPM2A, EPN1, EPO, ERAS, ERBB2, ERBB3,
ERBB4, ERBIN, ERCC1, ERCC2, ERCC3, ERCC6, ERN1, ERN2, ESPL1, ESPN, ESPNL, ESR1, ESRRA, ETNK1, ETS2, ETV4, EXO1, EXOC6, EXOC6B, EXOC7, EZH2, EZR, F10, FABP4, FAM174C,
FAM20A, FAM20C, FANCA, FANCC, FANCG, FANCM, FANK1, FAS, FASLG, FASN, FAT1, FAU, FBP1, FBP2, FBXL12, FBXL13, FBXL14, FBXL15, FBXL16, FBXL17, FBXL19, FBXL22, FBXL3, FBXL4, FBXL6,
FBXL7, FBXL9P, FBXO32, FBXO39, FBXO42, FBXW7, FBXW8, FCER1A, FCGR1BP, FEM1A, FEM1B, FEM1C, FER, FES, FGF2, FGF21, FGFR1, FGFR2, FGFR3, FGFR4, FGR, FH, FHIT, FKBP1A, FKBP5,
FKBP8, FLCN, FLT1, FLT3, FLT3LG, FMN1, FN1, FNIP1, FNIP2, FOS, FOSL1, FOXA1, FOXA2, FOXA3, FOXE1, FOXF1, FOXF2, FOXG1, FOXH1, FOXK1, FOXL2, FOXM1, FOXN3, FOXO1, FOXO3,
FOXO4, FOXO6, FOXP1, FOXP3, FRK, FRMD6, FRS2, FXN, FYN, FZR1, G6PC1, G6PD, GABARAP, GABARAPL1, GABARAPL2, GABPB1, GABPB2, GABRA2, GADD45A, GAK, GALNT12, GAPDH, GAPVD1, GAS7, GATA1,
GATA2, GATA3, GATA4, GATA5, GATA6, GBA1, GCG, GCK, GEM, GFPT1, GHRL, GIP, GIPR, GJA1, GJA5, GLI1, GLI2, GLI3, GLIS2, GLP1R, GLRX, GLS, GLS2, GLUD1, GMDS,
GMFB, GNA11, GNA15, GNAO1, GNAQ, GNAS, GOLGA2, GOLGA3, GOLPH3, GORASP1, GPD1, GPD1L, GPI, GPN2, GPSM1, GPSM2, GPT, GRB2, GREM1, GRID2IP, GRM8, GRTP1, GSK3A, GSK3B, GSR,
GSTM1, GSTP1, GTPBP10, GUCA1A, GUCA1B, GUCA1C, GYS1, GYS2, H2AX, H2BC1, H3-7, H6PD, HACE1, HCFC1R1, HCK, HDAC1, HDAC10, HDAC11, HDAC2, HDAC3, HDAC4, HDAC5, HDAC6, HDAC7, HDAC8,
HDAC9, HERC2, HES5, HEY2, HGF, HIC1, HIF1A, HIP1, HIP1R, HK1, HK2, HMGA1, HMGCR, HMGCS2, HMMR, HMOX1, HNF1A, HNF4A, HNRNPA0, HNRNPA1, HNRNPA1L2, HNRNPA2B1, HNRNPA3, HNRNPAB, HNRNPC,
HNRNPCL1, HNRNPCL2, HNRNPD, HNRNPDL, HNRNPL, HPCA, HPCAL1, HPCAL4, HPGDS, HPS3, HRAS, HSF1, HSF2, HSF4, HSFX1, HSFX2, HSP90AA1, HSP90AB1, HSPA1A, HSPA4, HSPA5, HSPA8, HTN3, HTRA1, HTT,
HUS1, HUS1B, ICAM1, IDH1, IDH2, IFNG, IFT88, IGF1, IGF1R, IGF2, IGFBP1, IGFBP3, IGFBP7, IHH, IKBKB, IKBKE, IL10, IL13, IL1B, IL2RG, IL4, IL5, IL6, ILK, ILKAP,
IMP4, ING1, INPP4B, INS, INS-IGF2, INSR, INSRR, INVS, IP6K1, IP6K2, IP6K3, IPMK, IRAK1, IRAK2, IRAK3, IRAK4, IRF1, IRS1, IRS2, ISG15, ISL1, ITGA3, ITGA5, ITGA6, ITGAE,
ITGB1, ITK, ITPKA, ITPKB, ITPKC, ITPR1, IVD, JAG1, JAG2, JAK1, JAK2, JAK3, JUN, KANK1, KANK2, KANK3, KANK4, KANSL1, KAT2A, KAT2B, KCNIP1, KCNIP2, KCNIP3, KCNIP4, KDM2A,
KDM2B, KDM4A, KDM4D, KDM5A, KDM5B, KDM5C, KDM6A, KDM7A, KDR, KEAP1, KIDINS220, KIF11, KIF3A, KIF5B, KIT, KITLG, KLF4, KLF5, KLF6, KLHDC1, KLHDC10, KLHDC2, KLHDC9, KMT2B, KMT2C,
KMT2D, KRAS, KRT5, KRT7, KSR1, KSR2, LAMP2, LAMTOR1, LAMTOR2, LAMTOR3, LAMTOR4, LAPTM4B, LAT, LATS1, LATS2, LCK, LCN2, LCP2, LDHA, LDHB, LDLR, LEF1, LEP, LEPR, LGALS3,
LGALS4, LGR5, LIG4, LIMK1, LIMK2, LIN54, LIPE, LLGL1, LLGL2, LMNA, LMX1A, LOC102724560, LONRF2, LOX, LPIN1, LPL, LRGUK, LRP1B, LRP8, LRRC1, LRRC23, LRRC43, LRRC46, LRRC49, LRRC56,
LRRC61, LRRC7, LRRC9, LRRCC1, LRRIQ1, LRRIQ3, LRRK1, LRRK2, LSM1, LSP1, LTA, LTK, LYN, LYPD3, MAGI2, MAGI3, MALRD1, MAMDC4, MANF, MAP1LC3A, MAP1LC3B, MAP2, MAP2K1, MAP2K2, MAP2K3,
MAP2K4, MAP2K5, MAP2K6, MAP2K7, MAP3K1, MAP3K10, MAP3K11, MAP3K14, MAP3K19, MAP3K2, MAP3K20, MAP3K21, MAP3K3, MAP3K5, MAP3K7, MAP3K8, MAP3K9, MAP4K4, MAPK1, MAPK10, MAPK11, MAPK12, MAPK13, MAPK14, MAPK15,
MAPK3, MAPK4, MAPK6, MAPK7, MAPK8, MAPK9, MAPKAP1, MAPKAPK2, MAPKAPK3, MAPRE1, MAPRE3, MAPT, MARK1, MARK2, MARK3, MARK4, MAST1, MAST2, MAST3, MAT2A, MATK, MC1R, MCF2, MCL1, MCM2,
MCM9, MCU, MDM2, MDM4, MED12, MED16, MEF2A, MEF2C, MEN1, MERTK, MET, MEX3B, MEX3C, MEX3D, MFN1, MFN2, MGMT, MIB1, MIB2, MICA, MIDN, MINK1, MIOS, MITF, MKI67,
MLH1, MLH3, MLKL, MLST8, MLXIPL, MLYCD, MMP2, MMP8, MMP9, MOB2, MOS, MPHOSPH8, MPO, MRAS, MRE11, MRPL10, MRPL11, MRPL12, MRPL37, MRPL41, MRPL44, MRPS23, MRPS30, MSH2, MSH3,
MSH6, MSLN, MSRB2, MST1, MST1R, MTOR, MTPN, MUC1, MUC6, MUSK, MUTYH, MYC, MYCL, MYCN, MYH11, MYH8, MYL1, MYL10, MYL11, MYL12A, MYL12B, MYL2, MYL3, MYL4, MYL5,
MYL6, MYL6B, MYL7, MYL9, MYLK4, MYO3A, MYO3B, MYO5B, MYOD1, MYOG, MYOM2, MZF1, NACC1, NAMPT, NAP1L1, NAP1L2, NAP1L3, NAP1L4, NAP1L5, NAP1L6P, NAPSA, NAT1, NBN, NBR1, NCALD,
NCOA3, NCOR1, NCOR2, NCS1, NDRG1, NDUFA9, NEDD1, NEDD4, NEDD9, NEK2, NEK6, NEK7, NEK9, NEMF, NES, NF1, NF2, NFE2L2, NFKB1, NFKB2, NFKBIA, NFKBIB, NFKBID, NFKBIE, NFKBIZ,
NFYC, NGDN, NGF, NGFR, NHERF1, NHERF2, NISCH, NKPD1, NKRF, NKX2-1, NKX6-1, NKX6-2, NLRP3, NME4, NME8, NONO, NOP53, NOS3, NOTCH1, NOTCH2, NOTCH3, NOX1, NOX4, NPM1, NPRL2,
NQO1, NQO2, NR0B2, NR1H4, NR2C2, NR4A1, NR5A2, NRARP, NRAS, NRF1, NRP1, NTRK1, NTRK2, NTRK3, NUAK1, NUAK2, NUDT12, NUFIP2, NUP205, NUP37, OASL, OCLN, OCM, OCM2, OFD1,
OGDH, OGT, OPHN1, OXSR1, PAAF1, PAFAH1B1, PAIP2, PAK1, PAK2, PAK3, PALB2, PALLD, PALS1, PARD3, PARD3B, PARD6A, PARD6B, PARD6G, PARP1, PASK, PATJ, PAWR, PAX2, PAX6, PAX7,
PBK, PBRM1, PC, PCK1, PCK2, PCSK9, PDCD1, PDCD1LG2, PDCD4, PDE11A, PDE4A, PDE4D, PDGFA, PDGFB, PDGFRA, PDGFRB, PDHA1, PDIK1L, PDK1, PDK2, PDK3, PDK4, PDP1, PDP2, PDPK1,
PELP1, PFKFB2, PFKFB3, PFKFB4, PFKL, PFKM, PGD, PGF, PGK1, PGM1, PGR, PHF2, PHF8, PHLPP1, PHLPP2, PI3, PI4K2A, PI4KA, PI4KB, PIDD1, PIK3C2A, PIK3C2B, PIK3C2G, PIK3C3, PIK3CA,
PIK3CB, PIK3CD, PIK3CG, PIK3R1, PIK3R2, PIK3R4, PIKFYVE, PIP4K2A, PIP5K1C, PKD1, PKD2, PKDCC, PKDREJ, PKM, PKMYT1, PKN1, PKN2, PKN3, PLA2G6, PLCG1, PLCG2, PLCH2, PLEK, PLK1, PLRG1,
PMAIP1, PMS1, PMS2, PNCK, PNPLA2, PNPLA6, PNPLA7, POLD1, POLD2, POLE, POLH, POLI, POMC, POTEF, POU5F1, PP2D1, PPARA, PPARG, PPARGC1A, PPEF1, PPEF2, PPIF, PPM1A, PPM1B, PPM1D,
PPM1E, PPM1F, PPM1G, PPM1K, PPM1L, PPM1N, PPP1CA, PPP1CB, PPP1CC, PPP1R12A, PPP1R12B, PPP1R12C, PPP1R16A, PPP1R16B, PPP1R27, PPP1R7, PPP2CA, PPP2CB, PPP2R1A, PPP2R2A, PPP2R2B, PPP2R2C, PPP2R2D, PPP2R5A, PPP2R5B,
PPP2R5C, PPP2R5D, PPP2R5E, PPP3CA, PPP3CB, PPP3CC, PPP3R1, PPP3R2, PPP4C, PPP5C, PPP5D1P, PPP6C, PPTC7, PRAME, PRC1, PRDM10, PRDM16, PRDX1, PRDX2, PRDX3, PRDX4, PRKAA1, PRKAA2, PRKAB1, PRKAB2,
PRKACA, PRKACB, PRKACG, PRKAG1, PRKAG2, PRKAG3, PRKAR1A, PRKAR1B, PRKAR2A, PRKAR2B, PRKCD, PRKCE, PRKCH, PRKCI, PRKCQ, PRKCZ, PRKDC, PRKG1, PRKG2, PRKN, PRKX, PRL, PROM1, PRPF3, PRR5,
PRSS1, PRSS58, PSCA, PSKH1, PSKH2, PSMB5, PSMD10, PTCH1, PTEN, PTF1A, PTGES3, PTGS2, PTK6, PTK7, PTPA, PTPDC1, PTPN1, PTPN11, PTPRC, PTPRD, PTS, PVALB, PXN, R3HDM4, RAB11A,
RAB11B, RAB12, RAB14, RAB25, RAB2A, RAB2B, RAB39A, RAB39B, RAB3IL1, RAB3IP, RAB42, RAB4A, RAB4B, RAB7A, RAB7B, RABEPK, RABGEF1, RABL2A, RABL2B, RAC1, RAC2, RAC3, RACK1, RAD1, RAD17,
RAD21, RAD23A, RAD23B, RAD51, RAD51B, RAD51C, RAD51D, RAD9A, RAD9B, RAF1, RAI14, RALA, RALB, RALGDS, RALY, RALYL, RAP1A, RAP1B, RAP2A, RAP2B, RAP2C, RAPGEF1, RAPGEF3, RAPGEF4, RARA,
RASA1, RASD1, RASD2, RASL10A, RASL10B, RASL11A, RASL11B, RASL12, RASSF1, RB1, RB1CC1, RBBP8, RBM10, RBM3, RBM34, RCAN1, RCVRN, RDX, RECQL4, RELA, RELN, REM1, REM2, REN, RERG,
RERGL, RET, RETN, RFC3, RFXANK, RHBDL3, RHEB, RHEBL1, RHOA, RHOB, RHOBTB1, RHOBTB2, RHOBTB3, RHOC, RHOD, RHOF, RHOG, RHOH, RHOJ, RHOQ, RHOT1, RHOT2, RHOU, RHOV, RICTOR,
RINT1, RIPK1, RIPK2, RIPK3, RIPK4, RIT1, RIT2, RNASE3, RNASEL, RND1, RND2, RND3, RNF111, RNF2, RNF20, RNF40, RNF43, RNPC3, ROCK1, ROCK2, ROR1, ROR2, ROS1, RPL22, RPS6,
RPS6KA1, RPS6KA2, RPS6KA3, RPS6KA5, RPS6KB1, RPS6KB2, RPTOR, RRAD, RRAGA, RRAGB, RRAGC, RRAGD, RRAS, RRAS2, RRM2, RRM2B, RRN3, RUBCN, RUNX2, RUNX3, RXRA, RYR2, S1PR2, SAT2, SAV1,
SBDS, SBF1, SBNO2, SCAF1, SCD, SCGN, SCO2, SCRIB, SDF2L1, SDHA, SDHB, SDHC, SDHD, SEMA3A, SEMA4F, SEPTIN12, SEPTIN3, SEPTIN9, SERPINF1, SESN1, SESN2, SESN3, SETD1A, SETD2, SFN,
SFRP1, SFTPA2, SFTPC, SGK1, SGK2, SGK3, SGTA, SGTB, SH2B2, SH3GLB1, SH3PXD2A, SH3PXD2B, SHANK1, SHANK2, SHC1, SHH, SHTN1, SIK1, SIK2, SIK3, SIL1, SIRT1, SIRT2, SIRT3, SIRT4,
SIRT5, SIRT6, SIRT7, SKP1, SKP2, SLC16A1, SLC16A3, SLC16A4, SLC1A5, SLC22A1, SLC25A16, SLC2A1, SLC2A10, SLC2A12, SLC2A13, SLC2A14, SLC2A2, SLC2A3, SLC2A4, SLC2A6, SLC2A8, SLC38A9, SLC45A2, SLC47A1, SLC47A2,
SLC4A7, SLC67A1, SLC6A4, SLC7A5, SLC9A3, SLF1, SLIRP, SLIT1, SLIT3, SLK, SMAD1, SMAD2, SMAD3, SMAD4, SMAD7, SMARCA2, SMARCA4, SMARCB1, SMARCD3, SMG1, SMUG1, SMURF1, SNAI1, SNAI2, SNCA,
SNCAIP, SNPH, SNRK, SNX1, SNX2, SNX30, SNX4, SNX7, SNX8, SOCS1, SOCS3, SOD1, SOD2, SOS1, SOX13, SOX17, SOX2, SOX4, SOX5, SOX6, SOX9, SP1, SP8, SPARC, SPATA21,
SPDEF, SPINK1, SPO11, SPON1, SPOP, SQSTM1, SRC, SREBF1, SREBF2, SRF, SRMS, SRPK1, SRPK2, SRPK3, SRSF10, SRSF12, SSH1, SSH2, SSH3, STAC3, STAT1, STAT3, STAT5A, STAT5B, STIP1,
STK11IP, STK17A, STK17B, STK24, STK25, STK26, STK3, STK32A, STK32B, STK32C, STK35, STK38, STK38L, STK39, STK4, STMN1, STRADA, STRADB, STUB1, STXBP1, STXBP2, STXBP3, STYX, STYXL1, STYXL2,
SUCLG1, SUFU, SURF6, SYK, TAB1, TACC3, TAGLN, TANC1, TANC2, TAOK1, TBC1D1, TBC1D2, TBC1D23, TBC1D2B, TBC1D30, TBC1D4, TBC1D7, TBK1, TBX1, TCF7L2, TCHP, TCIM, TCL1A, TCL1B, TEAD2,
TEC, TEF, TEN1-CDK3, TENT4A, TENT4B, TERT, TESC, TESK1, TESK2, TET2, TFAM, TFEB, TFG, TGFB1, TGFBR1, TGFBR2, THBS1, TIGAR, TIMP3, TJP1, TJP2, TKT, TLR1, TLR10, TLR2,
TLR3, TLR4, TLR6, TMPO, TNF, TNFRSF10B, TNFRSF1A, TNFSF10, TNFSF11, TNIK, TNIP2, TNKS, TNKS2, TNNC1, TNNC2, TNNI3K, TNS1, TNS2, TNS3, TNS4, TONSL, TOP2A, TOX3, TP53, TP63,
TP73, TPD52, TPR, TPTE, TPTE2, TRA2A, TRA2B, TRAF6, TRH, TRIM23, TRIM24, TRIM62, TRIP12, TRNAU1AP, TRPA1, TRRAP, TSC1, TSC2, TSSK2, TTC28, TWIST1, TWIST2, TWSG1, TXK, TXN,
TXNDC9, TXNIP, TXNRD1, TYK2, TYMP, TYMS, TYR, TYRO3, U2AF1, U2AF1L4, UACA, UBB, UBBP4, UBC, UBD, UBE2D2, UBE2E3, UBE2L3, UBL4A, UBL4B, UBR5, UCP1, UCP2, UCP3, UGT2B7,
ULK1, ULK2, ULK3, UNC5B, USF1, USF2, USH1G, USO1, USP11, USP15, USP19, USP20, USP3, USP32, USP4, USP6, USP7, USP9X, UVRAG, VAC14, VCL, VDAC1, VEGFA, VEGFB, VEGFC,
VHL, VIM, VLDLR, VRK3, VSNL1, WDFY1, WDFY2, WDR13, WDR18, WDR24, WDR27, WDR31, WDR38, WDR45, WDR45B, WDR48, WDR49, WDR5, WDR59, WDR5B, WDR6, WDR88, WDR90, WDTC1, WEE1,
WEE2, WFDC1, WIF1, WIPI1, WIPI2, WNT1, WNT2, WNT3A, WNT5A, WNT5B, WNT9A, WNT9B, WRN, WSB1, WSB2, WT1, WWC1, WWTR1, XIAP, XPA, XPO1, XPO7, XRCC2, XRCC3, XRCC6,
XRN1, YAP1, YES1, YTHDF1, YTHDF2, YTHDF3, YWHAB, YWHAE, YWHAG, YWHAH, YWHAQ, YWHAZ, YY1, ZAP70, ZCRB1, ZEB1, ZEB2, ZFAND4, ZFTRAF1, ZKSCAN1, ZNF189, ZNF217, ZNF446, ZNF510, ZNF621,
ZNF626, ZNF653, ZNF77, ZNF787, ZNF865
